Organism: Danio rerio
Source: Alliance of Genome Resources disease annotations
Evidence codes: IEA electronic annotation

Associated genes (1):
- mrps23 (mitochondrial ribosomal protein S23): implicated via orthology, IEA based on MRPS23 (Hsa)

Disease: combined oxidative phosphorylation deficiency 46
A combined oxidative phosphorylation deficiency that has material basis in homozygous or compound heterozygous mutation in the MRPS23 gene on chromosome 17q22.
Identifier: DOID:0112115
Synonyms: COXPD46; MRPS23-related condition
Parent terms: is a autosomal recessive disease; is a combined oxidative phosphorylation deficiency
